glycerone-phosphate O-acyltransferase activity (GO:0016287)
Homo sapiens, miEAA, GO Annotations indirect mature

microRNAs (2):
- hsa-miR-24-3p
- hsa-miR-331-3p
